positive regulation of macrophage proliferation (GO:0120041)
Homo sapiens, miEAA, GO Annotations indirect mature

microRNAs (194):
hsa-miR-4287, hsa-miR-320b, hsa-miR-4689, hsa-miR-3157-5p, hsa-miR-4761-3p, hsa-miR-92b-3p, hsa-miR-320a-3p, hsa-miR-1470, hsa-miR-483-5p, hsa-miR-4703-3p, hsa-miR-4675, hsa-miR-2110, hsa-miR-199a-3p, hsa-miR-193a-3p, hsa-miR-4324, hsa-miR-423-3p, hsa-miR-769-5p, hsa-miR-4695-3p, hsa-miR-28-5p, hsa-miR-20b-5p, hsa-miR-519b-3p, hsa-miR-1244, hsa-miR-4295, hsa-miR-6829-3p, hsa-miR-585-3p,
hsa-miR-6817-3p, hsa-miR-4253, hsa-miR-4420, hsa-miR-487a-3p, hsa-miR-335-5p, hsa-miR-132-3p, hsa-miR-3183, hsa-miR-4438, hsa-miR-6085, hsa-miR-6883-3p, hsa-miR-6088, hsa-miR-6810-5p, hsa-miR-449b-3p, hsa-miR-4279, hsa-miR-6808-3p, hsa-miR-6869-5p, hsa-miR-450a-2-3p, hsa-let-7e-5p, hsa-miR-4768-3p, hsa-miR-6845-3p, hsa-miR-6888-5p, hsa-miR-379-5p, hsa-miR-4433a-3p, hsa-miR-6867-3p, hsa-miR-7111-3p,
hsa-miR-3157-3p, hsa-miR-375-3p, hsa-miR-6720-5p, hsa-miR-4430, hsa-miR-6786-3p, hsa-miR-584-5p, hsa-miR-4297, hsa-miR-19a-3p, hsa-let-7b-5p, hsa-miR-548ah-5p, hsa-miR-93-5p, hsa-miR-4639-3p, hsa-miR-22-3p, hsa-miR-185-3p, hsa-miR-143-3p, hsa-miR-3609, hsa-miR-122-5p, hsa-miR-196a-5p, hsa-miR-4795-5p, hsa-miR-7110-3p, hsa-miR-544b, hsa-miR-20a-5p, hsa-miR-499b-3p, hsa-miR-573, hsa-miR-6780b-5p,
hsa-miR-106a-5p, hsa-miR-1255b-5p, hsa-miR-301b-3p, hsa-miR-6791-3p, hsa-miR-6499-3p, hsa-miR-18b-3p, hsa-miR-19b-3p, hsa-miR-4286, hsa-miR-181b-3p, hsa-miR-3652, hsa-miR-6789-3p, hsa-miR-4261, hsa-miR-4784, hsa-miR-519a-3p, hsa-miR-106b-5p, hsa-miR-668-3p, hsa-miR-3666, hsa-miR-371b-3p, hsa-miR-5698, hsa-miR-6777-3p, hsa-miR-181b-2-3p, hsa-miR-519c-3p, hsa-miR-1307-3p, hsa-miR-1255a, hsa-miR-519d-3p,
hsa-miR-454-5p, hsa-miR-5590-3p, hsa-miR-4691-5p, hsa-miR-3927-5p, hsa-miR-6813-5p, hsa-miR-34a-5p, hsa-miR-1268b, hsa-miR-494-3p, hsa-miR-3135b, hsa-miR-543, hsa-miR-216b-5p, hsa-miR-6894-5p, hsa-miR-6773-3p, hsa-miR-6763-5p, hsa-miR-4667-3p, hsa-miR-766-3p, hsa-miR-196b-5p, hsa-miR-30a-5p, hsa-miR-6831-5p, hsa-miR-155-5p, hsa-miR-4723-3p, hsa-miR-3150b-3p, hsa-miR-660-3p, hsa-miR-21-5p, hsa-miR-6857-5p,
hsa-miR-1268a, hsa-miR-3605-5p, hsa-miR-378a-3p, hsa-miR-504-3p, hsa-miR-6769b-3p, hsa-miR-4770, hsa-miR-4691-3p, hsa-miR-4685-3p, hsa-miR-130b-3p, hsa-miR-6873-3p, hsa-let-7c-5p, hsa-miR-135a-5p, hsa-miR-6846-3p, hsa-miR-3616-5p, hsa-miR-498-5p, hsa-miR-7973, hsa-miR-5190, hsa-miR-513a-5p, hsa-miR-142-5p, hsa-miR-5000-5p, hsa-miR-17-5p, hsa-miR-6741-3p, hsa-miR-138-5p, hsa-miR-130a-3p, hsa-miR-154-3p,
hsa-miR-143-5p, hsa-miR-301a-3p, hsa-miR-4469, hsa-miR-5693, hsa-miR-3614-3p, hsa-miR-5003-5p, hsa-miR-4725-3p, hsa-miR-9-3p, hsa-miR-4514, hsa-miR-181a-5p, hsa-miR-6853-5p, hsa-miR-7-5p, hsa-miR-6849-3p, hsa-miR-4708-5p, hsa-miR-197-3p, hsa-miR-3927-3p, hsa-miR-526b-3p, hsa-miR-6512-3p, hsa-miR-6858-5p, hsa-miR-451a, hsa-miR-6859-3p, hsa-miR-4271, hsa-miR-3150a-3p, hsa-miR-454-3p, hsa-miR-7113-3p,
hsa-miR-4252, hsa-miR-4638-5p, hsa-miR-4796-3p, hsa-miR-4643, hsa-miR-4692, hsa-miR-3936, hsa-miR-4741, hsa-miR-1200, hsa-miR-15b-5p, hsa-miR-6734-3p, hsa-miR-214-3p, hsa-miR-5581-5p, hsa-miR-329-3p, hsa-miR-6792-3p, hsa-miR-6862-5p, hsa-miR-550a-3p, hsa-miR-129-5p, hsa-miR-4301, hsa-miR-499a-3p
